felodipine
Homo sapiens, DSigDB

Evidence: PubChem bioassay activity

Targets (14):
- AHR (aryl hydrocarbon receptor): Potency 1.8834 uM
- CTSB (cathepsin B)
- ESR1 (estrogen receptor 1): Potency 10.6717 uM
- GMNN (geminin DNA replication inhibitor): Potency 1.122 uM; Potency 4.1095 uM; Potency 11.2202 uM; Potency 18.3564 uM
- GPR55 (G protein-coupled receptor 55)
- KCNQ1 (potassium voltage-gated channel subfamily Q member 1)
- NFE2L2 (NFE2 like bZIP transcription factor 2): Ratio Potency (uM) 23.7083 uM
- NFKB1 (nuclear factor kappa B subunit 1)
- NR1H4 (nuclear receptor subfamily 1 group H member 4): Ratio Potency (uM) 26.6011 uM
- NR3C1 (nuclear receptor subfamily 3 group C member 1): Potency 10.6822 uM
- PRKN (parkin RBR E3 ubiquitin protein ligase): Potency 2.5929 uM
- PTGER2 (prostaglandin E receptor 2)
- RELA (RELA proto-oncogene, NF-kB subunit)
- TDP1 (tyrosyl-DNA phosphodiesterase 1): Potency 12.9953 uM; Potency 16.3601 uM
